Organism: Mus musculus
Source: MSigDB 2026.2.Mm, GO biological process

Members (161):
Il17rc, C5ar1, Tnfaip6, Pde4b, Pawr, Perp, Rac2, Lypd11, Edn1, Thbs4, Csf1r, Ccl7, Vav1, Ccl21a, Ifng, Pf4, Itgb2l, Slamf8, Mospd2, Srp54a, Il17a, Pikfyve, Ppbp, Ccl22, Dpep1,
Fut7, Epx, Cxcl13, Adam8, Cxcr1, Il34, Tirap, C3ar1, Ppia, Itga1, Ccl12, Pik3ca, Ccl25, Cklf, Ppib, Fam3d, Sell, Il23a, Mdk, Myo1f, Cx3cl1, Mcoln2, Mapk1, Nckap1l, Cxcr2,
Sirpa, Edn3, Cxcl10, Ccl19, Pde4d, Ptgdr2, Ccl4, Mrgprb2, Cxadr, Trem3, S100a8, Lgals3, Csf1, Jagn1, Ccl3, Ccl21b, Mcu, Fut4, Tnfsf18, Dnm1l, Pecam1, Ednra, C1qbp, Vav3, Slc37a4,
Cd74, Prtn3, Cxcl2, Itgb2, Dapk2, Il1b, Tgfb2, Rac1, Spp1, Gpr35, Nod2, Il1a, Scg2, Emp2, Jaml, Ccl24, Cmklr1, Prex1, Ccl27a, Cxcl3, Cd177, Ccl28, Ripor2, Cxcl9, Cd300a,
Edn2, Xcl1, Thbs1, Cxcl5, Slamf1, Ccr3, Ptger3, Syk, Ptk2, S100a9, Ccl1, Cxcl15, Rarres2, Vegfa, Anxa1, Il17ra, Mpp1, Akirin1, Dpp4, Fcgr3, Ccr7, Trpv4, Wdr1, Irak4, Ccl8,
Cxcl1, Gp2, Mapk3, Rtn4, Cxcl17, Slit2, Trem1, Bsg, Ccl5, Jam3, Fcer1g, Lbp, Prkca, Ccl26, Ptprj, Lypd10, Mstn, Umod, Myd88, Ptger4, Ccl11, C5ar2, Itga9, Il1r1, Il4,
Gbf1, Itgam, Cd99l2, Gm5849, Ccl2, S100a14, Csf3r, Bst1, Camk1d, Dysf, Il17b

Set: GOBP_GRANULOCYTE_MIGRATION
granulocyte migration
Exact source: GO:0097530
